Structure: anterior ectoderm derivative
Species: Drosophila melanogaster
Database: Alliance of Genome Resources curated wild-type expression
Description: Any anatomical entity (FBbt:10000000) that develops from some anterior ectoderm (FBbt:00000119).
Identifier: FBbt:00025991
Parent terms: is a ectodermal derivative
Child terms with annotated genes: embryonic optic lobe primordium (114); embryonic inner optic lobe primordium (7); visual primordium (432); embryonic brain (1322); embryonic protocerebrum (15); procephalic neuroblast (183); clypeo-labral disc (4); eye disc (462); foregut imaginal ring (16); embryonic/larval foregut (435); embryonic/larval epipharynx (1); embryonic/larval hypopharynx (2); larval brain (734); medulla anlage (34); lamina anlage (42); lamina plexus (6); lobula anlage (2); lobula plate anlage (4); embryonic/larval frontal ganglion (2); embryonic/larval hypocerebral ganglion (11); paraesophageal ganglion (9); embryonic/larval ventricular ganglion (6); dorsal organ (12); posterior pharyngeal sense organ (13); adult foregut (58); adult protocerebral bridge 1 glomerulus-ellipsoid body tile-nodulus 1 neuron (1); Kenyon cell (86); adult optic lobe neuron (83); lamina (202); medulla (156); s-LNv Pdf neuron (15); proximal medullary amacrine neuron Pm2 (3); lobula (52); lobula plate (33); epipharynx primordium (16); adult clypeo-labral anlage (1); eye (358); clypeus (1); labrum (8); adult cibarium (18); esophagus (228); hypopharynx inclusive primordium (17); esophagus primordium (15); mushroom body primordium (23); antennal primordium (456); pars intercerebralis primordium (38); clypeo-labral disc primordium (5); stomatogastric nervous system primordium (62); clypeo-labral primordium (155); central brain primordium (918); labral sensory complex primordium (35); protocerebrum primordium (8); embryonic antennal sense organ (88); embryonic foregut (703); embryonic proventriculus inner layer (61); embryonic proventriculus intermediate layer (27); embryonic precursor of adult foregut (13); larval labral sensory complex (78); embryonic central brain (268); embryonic pars intercerebralis (32)
Further genes annotated only to more specific terms: 3297

Genes expressed here (1):
- scro (scarecrow): (embryonic stage 9, RNA in situ) PMID:10842079
